Organism: Homo sapiens
Source: miEAA, GO Annotations indirect mature

microRNAs (486):
hsa-miR-449c-5p, hsa-miR-887-5p, hsa-miR-4438, hsa-miR-4646-5p, hsa-miR-199a-5p, hsa-miR-4279, hsa-miR-6852-5p, hsa-miR-3145-5p, hsa-miR-4454, hsa-miR-6501-3p, hsa-miR-1298-3p, hsa-miR-30d-5p, hsa-miR-6720-5p, hsa-miR-4649-5p, hsa-miR-485-5p, hsa-miR-520a-3p, hsa-miR-520h, hsa-miR-4524b-3p, hsa-miR-6893-5p, hsa-miR-3183, hsa-miR-519d-3p, hsa-miR-4722-3p, hsa-miR-6499-3p, hsa-miR-7151-3p, hsa-miR-6848-5p,
hsa-miR-373-3p, hsa-miR-3164, hsa-miR-4753-3p, hsa-miR-6797-5p, hsa-miR-23b-5p, hsa-miR-607, hsa-miR-6757-5p, hsa-miR-5695, hsa-miR-1343-3p, hsa-miR-6843-3p, hsa-miR-6747-3p, hsa-miR-3665, hsa-miR-483-5p, hsa-miR-6837-3p, hsa-miR-320a-3p, hsa-miR-764, hsa-miR-2355-3p, hsa-miR-1297, hsa-miR-296-5p, hsa-miR-8062, hsa-miR-4768-3p, hsa-miR-197-3p, hsa-miR-143-3p, hsa-miR-2276-3p, hsa-miR-204-3p,
hsa-miR-650, hsa-miR-6806-5p, hsa-miR-616-5p, hsa-miR-584-5p, hsa-miR-4646-3p, hsa-miR-296-3p, hsa-miR-519d-5p, hsa-miR-195-5p, hsa-let-7b-5p, hsa-miR-6799-5p, hsa-miR-6751-5p, hsa-miR-95-5p, hsa-miR-6769b-5p, hsa-miR-4468, hsa-miR-3152-3p, hsa-miR-4537, hsa-miR-7162-3p, hsa-miR-302d-3p, hsa-miR-6515-3p, hsa-miR-940, hsa-miR-1827, hsa-miR-138-5p, hsa-miR-6743-5p, hsa-miR-1247-3p, hsa-miR-7160-5p,
hsa-miR-134-5p, hsa-miR-3651, hsa-miR-4251, hsa-miR-412-3p, hsa-miR-377-5p, hsa-miR-5589-5p, hsa-miR-4731-5p, hsa-miR-4708-5p, hsa-miR-3925-5p, hsa-miR-1306-5p, hsa-miR-6770-5p, hsa-miR-4668-3p, hsa-miR-3190-3p, hsa-miR-6828-5p, hsa-miR-3929, hsa-miR-6778-5p, hsa-miR-558, hsa-miR-520e-3p, hsa-miR-4736, hsa-miR-769-3p, hsa-miR-302c-3p, hsa-miR-1321, hsa-miR-6729-3p, hsa-miR-627-3p, hsa-miR-520b-3p,
hsa-miR-339-5p, hsa-miR-1281, hsa-miR-6810-5p, hsa-miR-4435, hsa-miR-3689c, hsa-miR-3690, hsa-miR-1249-5p, hsa-miR-4781-3p, hsa-miR-6129, hsa-miR-939-3p, hsa-miR-3148, hsa-miR-20b-5p, hsa-miR-6128, hsa-miR-4488, hsa-miR-124-3p, hsa-miR-5693, hsa-miR-1183, hsa-miR-6081, hsa-miR-6836-5p, hsa-miR-31-3p, hsa-miR-30b-5p, hsa-miR-188-3p, hsa-miR-1293, hsa-miR-196a-3p, hsa-miR-4478,
hsa-miR-149-5p, hsa-miR-6808-5p, hsa-miR-423-5p, hsa-miR-589-3p, hsa-miR-7158-3p, hsa-miR-4266, hsa-miR-548ah-5p, hsa-miR-381-5p, hsa-miR-6721-5p, hsa-miR-5189-3p, hsa-miR-4780, hsa-miR-6849-3p, hsa-miR-6729-5p, hsa-miR-548ax, hsa-miR-6861-5p, hsa-miR-612, hsa-miR-30c-1-3p, hsa-miR-1909-3p, hsa-miR-186-3p, hsa-miR-520g-3p, hsa-miR-6088, hsa-miR-4704-5p, hsa-miR-6511a-5p, hsa-miR-758-5p, hsa-miR-371b-5p,
hsa-miR-4522, hsa-miR-6842-5p, hsa-miR-4775, hsa-miR-5089-5p, hsa-miR-665, hsa-miR-4695-5p, hsa-miR-1207-5p, hsa-miR-6774-5p, hsa-miR-3913-5p, hsa-miR-4714-3p, hsa-miR-8085, hsa-miR-6822-5p, hsa-miR-4312, hsa-miR-34b-5p, hsa-miR-548k, hsa-miR-4519, hsa-miR-6079, hsa-miR-4258, hsa-miR-676-3p, hsa-miR-4756-3p, hsa-miR-3198, hsa-miR-500b-3p, hsa-miR-1910-3p, hsa-miR-766-3p, hsa-miR-6764-5p,
hsa-miR-4324, hsa-miR-6858-3p, hsa-miR-106b-5p, hsa-miR-99a-3p, hsa-miR-6835-5p, hsa-miR-372-3p, hsa-miR-550a-3p, hsa-miR-877-5p, hsa-miR-302f, hsa-miR-1915-5p, hsa-miR-424-5p, hsa-miR-6878-5p, hsa-miR-6727-3p, hsa-miR-6750-5p, hsa-miR-515-5p, hsa-miR-374a-3p, hsa-miR-200a-3p, hsa-miR-221-5p, hsa-miR-619-5p, hsa-miR-4701-5p, hsa-miR-640, hsa-miR-4430, hsa-miR-3974, hsa-miR-6130, hsa-miR-508-5p,
hsa-miR-6783-3p, hsa-miR-3609, hsa-miR-4723-3p, hsa-miR-3657, hsa-miR-6822-3p, hsa-miR-3121-3p, hsa-miR-6851-5p, hsa-miR-188-5p, hsa-miR-744-5p, hsa-miR-6754-3p, hsa-miR-4763-3p, hsa-miR-6732-3p, hsa-miR-3154, hsa-miR-484, hsa-miR-3118, hsa-miR-3652, hsa-miR-6838-5p, hsa-miR-6848-3p, hsa-miR-302e, hsa-miR-4482-3p, hsa-miR-1234-3p, hsa-miR-4697-5p, hsa-miR-3122, hsa-miR-4657, hsa-miR-6807-5p,
hsa-miR-20a-5p, hsa-miR-3124-3p, hsa-miR-302a-3p, hsa-miR-8071, hsa-miR-219b-3p, hsa-miR-4505, hsa-miR-4456, hsa-miR-6133, hsa-miR-6512-3p, hsa-miR-4678, hsa-miR-548s, hsa-miR-4257, hsa-miR-8054, hsa-miR-4308, hsa-miR-6833-5p, hsa-let-7i-5p, hsa-miR-575, hsa-miR-580-3p, hsa-let-7e-5p, hsa-miR-450a-1-3p, hsa-miR-4329, hsa-miR-4314, hsa-miR-3689b-3p, hsa-miR-4756-5p, hsa-miR-3160-3p,
hsa-miR-3157-3p, hsa-miR-4483, hsa-miR-766-5p, hsa-miR-6820-3p, hsa-miR-512-3p, hsa-miR-6779-5p, hsa-miR-8082, hsa-let-7c-5p, hsa-miR-2467-3p, hsa-miR-6722-3p, hsa-miR-4635, hsa-miR-15b-5p, hsa-miR-4716-5p, hsa-miR-3689d, hsa-miR-6769b-3p, hsa-miR-193b-5p, hsa-miR-6780a-5p, hsa-miR-1303, hsa-miR-520c-3p, hsa-miR-7977, hsa-miR-302a-5p, hsa-miR-520d-3p, hsa-miR-149-3p, hsa-miR-5687, hsa-miR-4735-5p,
hsa-miR-3664-5p, hsa-miR-4696, hsa-miR-6769a-5p, hsa-miR-1301-3p, hsa-miR-3612, hsa-miR-6752-5p, hsa-miR-10a-5p, hsa-miR-6888-3p, hsa-miR-3163, hsa-miR-760, hsa-miR-576-3p, hsa-miR-1915-3p, hsa-miR-588, hsa-miR-302b-3p, hsa-miR-1273h-5p, hsa-miR-661, hsa-miR-378a-5p, hsa-miR-1976, hsa-miR-3128, hsa-miR-3187-5p, hsa-miR-6803-5p, hsa-miR-449b-3p, hsa-miR-93-3p, hsa-miR-548av-5p, hsa-miR-9500,
hsa-miR-92a-2-5p, hsa-miR-6785-5p, hsa-miR-4465, hsa-miR-6086, hsa-miR-6516-5p, hsa-miR-24-3p, hsa-miR-4446-5p, hsa-miR-526b-3p, hsa-miR-338-5p, hsa-miR-4487, hsa-miR-654-5p, hsa-miR-4495, hsa-miR-2682-5p, hsa-miR-3663-5p, hsa-let-7d-5p, hsa-miR-1260a, hsa-miR-4668-5p, hsa-miR-4486, hsa-miR-3156-3p, hsa-miR-218-2-3p, hsa-miR-6506-5p, hsa-miR-30c-2-3p, hsa-miR-4779, hsa-miR-1260b, hsa-miR-1205,
hsa-miR-331-3p, hsa-miR-4302, hsa-miR-6866-3p, hsa-miR-7111-3p, hsa-miR-3144-5p, hsa-miR-130b-5p, hsa-miR-4309, hsa-miR-3187-3p, hsa-miR-23a-5p, hsa-miR-4641, hsa-miR-200c-5p, hsa-miR-26b-5p, hsa-miR-1257, hsa-miR-7-5p, hsa-miR-556-5p, hsa-miR-605-3p, hsa-miR-4662a-5p, hsa-miR-30b-3p, hsa-miR-1285-3p, hsa-let-7g-5p, hsa-miR-7854-3p, hsa-miR-17-5p, hsa-miR-92a-3p, hsa-miR-4491, hsa-miR-4699-3p,
hsa-miR-505-5p, hsa-miR-628-5p, hsa-miR-486-3p, hsa-miR-6867-5p, hsa-miR-4303, hsa-miR-544b, hsa-miR-504-5p, hsa-miR-26a-5p, hsa-miR-5189-5p, hsa-miR-34a-5p, hsa-miR-4292, hsa-miR-3973, hsa-miR-497-5p, hsa-miR-541-3p, hsa-miR-4458, hsa-miR-6761-5p, hsa-miR-7110-5p, hsa-miR-136-3p, hsa-let-7f-5p, hsa-miR-6731-5p, hsa-miR-4770, hsa-miR-4470, hsa-miR-548ao-5p, hsa-miR-203b-3p, hsa-miR-4704-3p,
hsa-miR-6780b-3p, hsa-miR-21-5p, hsa-miR-590-3p, hsa-miR-6124, hsa-miR-30e-5p, hsa-miR-3191-3p, hsa-miR-30a-5p, hsa-miR-4739, hsa-miR-138-2-3p, hsa-miR-1-3p, hsa-miR-1200, hsa-miR-6883-5p, hsa-miR-6077, hsa-miR-4294, hsa-miR-1296-5p, hsa-miR-423-3p, hsa-miR-4755-3p, hsa-miR-6842-3p, hsa-miR-6742-3p, hsa-miR-4500, hsa-miR-4777-3p, hsa-miR-4432, hsa-miR-5787, hsa-miR-331-5p, hsa-miR-383-3p,
hsa-miR-6846-5p, hsa-miR-8073, hsa-miR-4722-5p, hsa-miR-6778-3p, hsa-miR-873-3p, hsa-miR-3529-3p, hsa-miR-106a-5p, hsa-miR-7159-3p, hsa-miR-6860, hsa-miR-3614-5p, hsa-miR-30c-5p, hsa-miR-765, hsa-miR-6514-5p, hsa-miR-451b, hsa-miR-3689a-3p, hsa-miR-555, hsa-miR-6864-3p, hsa-miR-5692a, hsa-miR-1233-5p, hsa-miR-93-5p, hsa-miR-141-3p, hsa-miR-4652-5p, hsa-miR-4290, hsa-miR-4763-5p, hsa-miR-6866-5p,
hsa-miR-3714, hsa-miR-6788-5p, hsa-miR-4510, hsa-miR-4254, hsa-miR-874-3p, hsa-miR-98-5p, hsa-miR-6791-5p, hsa-miR-6809-5p, hsa-miR-3692-3p, hsa-miR-3672, hsa-miR-6513-3p, hsa-miR-455-3p, hsa-miR-8057, hsa-miR-6840-3p, hsa-let-7a-5p, hsa-miR-4524a-3p, hsa-miR-4762-3p, hsa-miR-16-5p, hsa-miR-125a-3p, hsa-miR-548n, hsa-miR-6125, hsa-miR-4284, hsa-miR-324-5p, hsa-miR-6504-3p, hsa-miR-6127,
hsa-miR-519e-5p, hsa-miR-3123, hsa-miR-615-3p, hsa-miR-6777-3p, hsa-miR-6516-3p, hsa-miR-328-5p, hsa-miR-623, hsa-miR-150-5p, hsa-miR-6132, hsa-miR-1289, hsa-miR-15a-5p, hsa-miR-199b-5p, hsa-miR-373-5p, hsa-miR-7107-5p, hsa-miR-4676-5p, hsa-miR-6134, hsa-miR-1203, hsa-miR-6884-5p, hsa-miR-6513-5p, hsa-miR-4485-5p, hsa-miR-4669, hsa-miR-3120-5p, hsa-miR-17-3p, hsa-miR-498-5p, hsa-miR-7106-5p,
hsa-miR-4728-5p, hsa-miR-610, hsa-miR-4688, hsa-miR-7704, hsa-miR-1206, hsa-miR-4534, hsa-miR-1237-5p, hsa-miR-5571-5p, hsa-miR-3934-5p, hsa-miR-6131, hsa-miR-3192-5p

microRNA set: RNA polymerase III activity (GO:0001056)
